Vinflunine
Homo sapiens, Enrichr library IDG Drug Targets 2022

Set type: protein targets of a drug or compound
Resource: https://drugcentral.org/

Genes (9):
TUBB6, TUBB3, TUBB2B, TUBB2A, TUBB8, TUBB4A, TUBB1, TUBB4B, TUBB
